protein localization to mitochondrion (GO:0070585)
Mus musculus, miEAA, GO Annotations indirect mature

microRNAs (50):
mmu-miR-1187, mmu-miR-1194, mmu-miR-1198-5p, mmu-miR-122-5p, mmu-miR-1264-3p, mmu-miR-129-5p, mmu-miR-139-5p, mmu-miR-143-3p, mmu-miR-15a-5p, mmu-miR-17-5p, mmu-miR-1930-5p, mmu-miR-1968-5p, mmu-miR-1b-5p, mmu-miR-24-3p, mmu-miR-26a-5p, mmu-miR-3077-3p, mmu-miR-3086-3p, mmu-miR-3089-5p, mmu-miR-3102-3p, mmu-miR-3106-5p, mmu-miR-329-3p, mmu-miR-335-3p, mmu-miR-3471, mmu-miR-3475-3p, mmu-miR-34b-5p,
mmu-miR-362-3p, mmu-miR-369-3p, mmu-miR-374b-5p, mmu-miR-466a-5p, mmu-miR-466b-3p, mmu-miR-466c-3p, mmu-miR-466d-5p, mmu-miR-466e-5p, mmu-miR-466f-3p, mmu-miR-466i-3p, mmu-miR-466i-5p, mmu-miR-466k, mmu-miR-466l-3p, mmu-miR-466l-5p, mmu-miR-466p-3p, mmu-miR-466p-5p, mmu-miR-467f, mmu-miR-493-3p, mmu-miR-5098, mmu-miR-511-3p, mmu-miR-5114, mmu-miR-5116, mmu-miR-5133, mmu-miR-5135, mmu-miR-546
